microRNA: cfa-miR-8835
Species: Canis lupus familiaris
Database: miRDB v6.0
Method: targets predicted by MirTarget, scored from 50 to 100; a score above 80 is most likely real

Predicted targets, score 80 to 90 (7):
ATP6V1A LOC485601 LSM5 MOSPD1 MRAS PPP2R2A RIMS2

Predicted targets, score 90 to 100 (3):
- THSD7A (thrombospondin type 1 domain containing 7A)
- CRTAM (cytotoxic and regulatory T cell molecule)
- TSN (translin)

Transcript models since retired from RefSeq, score 80 or more (25):
- XM_005627239
- XM_005627846
- XM_005627848
- XM_005627853
- XM_005627854
- XM_005627859
- XM_005639910
- XM_005639911
- XM_014118558
- XM_014118559
- XM_014118560
- XM_014118561
- XM_014118562
- XM_014118563
- XM_014118564
- XM_014118566
- XM_014118567
- XM_014118568
- XM_014118569
- XM_014118570
- XM_014118571
- XM_014118572
- XM_014118573
- XM_014118574
- XM_541303
